AURKB
Homo sapiens, Harmonizome dataset Pathway Commons Protein-Protein Interactions

aurora kinase B. This gene encodes a member of the aurora kinase subfamily of serine/threonine kinases. The genes encoding the other two members of this subfamily are located on chromosomes 19 and 20. These kinases participate in the regulation of segregation of chromosomes during mitosis and meiosis through association with microtubules. A pseudogene of this gene is located on chromosome 8. Multiple transcript variants encoding different isoforms have been found for this gene. [provided by RefSeq, Jan 2013] (NCBI Entrez Gene Database, 9212)

Link: http://www.ncbi.nlm.nih.gov/gene/9212
Set type: interacting protein
Association: protein-protein associations from low-throughput or high-throughput protein-protein interaction data
Measurement: association by data aggregation

Genes (1634):
AAK1, ABCD3, ABCF1, ABCF3, ABHD12, ABL1, ABL2, ABR, ACACA, ACAD11, ACIN1, ACOT8, ACOX1, ACOX3, ACTB, ACTL6A, ACTN4, ACTR1A, ACTR2, ACVR1, ACVR1B, ACVR2B, ADAM28, ADCK1, ADK,
ADNP, ADRM1, AFF4, AFG2A, AFG2B, AFG3L2, AGK, AGO1, AGO2, AGRN, AHDC1, AHNAK, AHSA1, AIFM1, AIMP1, AIMP2, AIP, AJUBA, AKAP8, AKAP8L, ALB, ALDH3A2, ALDOA, ALG1, ALK,
ALPK3, ALYREF, AMOT, ANAPC1, ANAPC2, ANAPC5, ANAPC7, ANKMY2, ANKRD17, ANKZF1, ANLN, ANP32A, ANXA1, ANXA11, ANXA2, ANXA7, AP1B1, AP1G1, AP2A1, AP2B1, AP2M1, AP3B1, APBB1IP, API5, APOB,
APP, AQR, ARAF, ARAP1, ARCN1, ARF4, ARF5, ARFGEF2, ARFIP1, ARG1, ARGLU1, ARHGAP21, ARHGEF1, ARHGEF2, ARID1A, ARL8A, ASAH1, ASPH, ATAD3B, ATF2, ATM, ATP1A1, ATP1B3, ATP2A2, ATP5F1A,
ATP5F1B, ATP5F1C, ATP5F1D, ATP5MF, ATP5MG, ATP5MK, ATP5PB, ATP5PD, ATP5PF, ATP5PO, ATR, ATRX, ATXN10, ATXN2L, AUP1, AURKA, AURKC, AXL, AZI2, BABAM1, BAG2, BARD1, BAX, BAZ1A, BCAP31,
BCAS2, BCL2L11, BCL7A, BCL7C, BCLAF1, BCR, BID, BIRC5, BIRC6, BLK, BLM, BMP2K, BMPR1A, BRAF, BRCA1, BRCA2, BRD2, BRD3, BRD4, BRD7, BRD8, BRIX1, BSG, BTAF1, BTK,
BUB1, BUB1B, BUB3, BZW1, BZW2, C1QBP, C2CD5, C3, CACYBP, CAD, CALCOCO2, CALM1, CALR, CAMK1D, CAMK2A, CAMK2B, CAMK2D, CAMK2G, CAMKK2, CAND1, CANX, CAPG, CAPRIN1, CAPZA1, CARD10,
CAT, CAVIN1, CBX1, CBX3, CBX5, CCDC124, CCDC47, CCDC85C, CCDC86, CCNB1, CCNB2, CCNH, CCNT1, CCT2, CCT3, CCT4, CCT5, CCT6A, CCT7, CCT8, CDC16, CDC20, CDC23, CDC27, CDC37,
CDC37L1, CDC42BPA, CDC42EP1, CDC5L, CDC73, CDCA5, CDCA8, CDIPT, CDK1, CDK11A, CDK12, CDK2, CDK3, CDK4, CDK5, CDK7, CDK9, CDKN2AIP, CENPA, CEP170, CEPT1, CFL1, CHAF1A, CHAF1B, CHAMP1,
CHCHD3, CHCHD6, CHD1L, CHD3, CHD4, CHD7, CHD8, CHEK1, CHERP, CHLSN, CHMP2A, CHMP4C, CHORDC1, CHP1, CHUK, CIB1, CKAP2, CKAP4, CKAP5, CLASP1, CLINT1, CLK1, CLN6, CLP1, CLPB,
CLPP, CLPX, CLTA, CLTC, CNOT1, CNOT10, CNOT12, CNOT3, COBLL1, COL8A1, COPA, COPB1, COPB2, COPE, COPG1, COPG2, COPS3, COPS5, COPS6, COQ8A, COX17, COX4I1, COX5A, COX6C, COXFA4,
CPNE3, CPSF1, CPSF2, CPSF3, CPSF4, CPSF7, CPT2, CSE1L, CSK, CSNK1A1, CSNK1A1L, CSNK1D, CSNK1E, CSNK1G1, CSNK1G2, CSNK1G3, CSNK2A1, CSNK2A2, CSNK2B, CSTF3, CTNNA1, CTNND1, CTTN, CUL1, CUL3,
CWC15, CYB5B, CYB5R3, CYLD, DAD1, DARS1, DCD, DCK, DCTN1, DCTN2, DCTPP1, DDA1, DDB1, DDOST, DDR1, DDX1, DDX17, DDX19A, DDX19B, DDX20, DDX21, DDX23, DDX39A, DDX39B, DDX3X,
DDX41, DDX42, DDX46, DDX47, DDX5, DDX52, DDX6, DEK, DEPDC7, DES, DHCR7, DHRS7, DHRS7B, DHX15, DHX8, DHX9, DIAPH1, DIAPH3, DIDO1, DLAT, DLST, DMAP1, DNAJA1, DNAJA2, DNAJA4,
DNAJB1, DNAJB11, DNAJB6, DNAJC10, DNAJC11, DNAJC13, DNAJC7, DNM1L, DNM2, DOCK1, DOCK2, DOCK5, DOCK7, DOCK8, DOK1, DOK2, DPF2, DPM1, DRG1, DSC1, DSG1, DSN1, DSP, DST, DTL,
DTYMK, DYNC1H1, DYNC1I2, DYNC1LI1, DYNC1LI2, DYNLL1, DYRK1A, E2F1, EBNA1BP2, ECPAS, ECT2, EDC4, EEA1, EEF1A1, EEF1B2, EEF1D, EEF1G, EEF2, EEFSEC, EFTUD2, EGFR, EGLN1, EHD1, EHD4, EHMT1,
EHMT2, EIF2AK1, EIF2AK4, EIF2B4, EIF2D, EIF2S1, EIF2S2, EIF2S3, EIF3A, EIF3B, EIF3C, EIF3D, EIF3E, EIF3F, EIF3G, EIF3H, EIF3I, EIF3J, EIF3L, EIF4A1, EIF4A2, EIF4A3, EIF4EBP3, EIF4ENIF1, EIF4G1,
EIF4G2, EIF5B, ELAVL1, ELF2, ELOB, ELOC, ELP1, EMD, ENAH, ENO1, EP300, EPB41L3, EPHA2, EPHA5, EPHA7, EPHB1, EPHB2, EPHB3, EPHB4, EPHX1, EPPK1, EPRS1, EPS8L2, ERAL1, ERCC1,
ERCC6L, ERLIN2, ERP44, ESPL1, ESYT2, ETF1, ETV6, EVI5, EWSR1, EXOC1, EXOC2, EXOC3, EXOC4, EXOC5, EXOC7, EXOSC10, EXOSC6, EZR, FAF1, FAF2, FAM120A, FAM162A, FAM186B, FANCD2, FANCI,
FAR1, FASN, FBXL2, FBXO22, FBXW7, FEN1, FER, FERMT1, FES, FGFR1, FGR, FHOD1, FIP1L1, FKBP4, FKBP5, FKBP8, FKBPL, FLG2, FLII, FLNA, FLNB, FLOT1, FOXK1, FOXK2, FRYL,
FTH1, FUBP1, FUS, FYN, FYTTD1, FZR1, G3BP1, G3BP2, GAK, GANAB, GAPDH, GAPVD1, GAS2L3, GATAD2A, GATAD2B, GCDH, GCN1, GEMIN4, GEMIN5, GEMIN6, GFAP, GFPT1, GID8, GIGYF1, GIGYF2,
GLMN, GLUD1, GMPS, GNA14, GNAS, GNB3, GNL3, GOLGA2, GOLGB1, GPRC5A, GPS2, GRAMD1A, GRWD1, GSDME, GSK3A, GSK3B, GSN, GSPT1, GTF2I, GTF3C1, GTF3C2, GTF3C3, GTF3C4, GTF3C5, GTF3C6,
GTPBP1, GTPBP4, GULP1, GYS1, H1-1, H2AC19, H2AC20, H2BC21, H2BC3, H3-3A, H3-4, H3C15, H3C2, H4C6, HACD3, HADHA, HADHB, HASPIN, HAUS7, HAX1, HBS1L, HCK, HDAC1, HDAC2, HDAC5,
HDAC6, HDLBP, HEATR1, HEBP1, HELLS, HIC2, HIGD1A, HIP1R, HIPK1, HIRA, HLTF, HM13, HMGB1, HMGN2, HMGN5, HNRNPA0, HNRNPA1, HNRNPA2B1, HNRNPA3, HNRNPAB, HNRNPC, HNRNPD, HNRNPDL, HNRNPF, HNRNPH1,
HNRNPK, HNRNPL, HNRNPM, HNRNPR, HNRNPU, HNRNPUL1, HNRNPUL2, HRNR, HSD17B12, HSD17B4, HSP90AA1, HSP90AB1, HSP90B1, HSPA12A, HSPA1B, HSPA4, HSPA4L, HSPA5, HSPA6, HSPA8, HSPA9, HSPB1, HSPBP1, HSPD1, HSPH1,
HTATSF1, HUWE1, HYOU1, IARS1, IDS, IFIH1, IGF1R, IGF2BP1, IGF2BP3, IK, IKBKB, IKBKE, IKBKG, ILF2, ILF3, ILK, IMMT, IMPDH2, INCENP, INPPL1, INSR, INTS1, INTS12, INTS13, INTS3,
INTS6, INTS8, IPO5, IPO7, IPO8, IPO9, IQGAP1, IRAK1, IRS4, ITGB4, ITPK1, JAK1, JAK2, JUP, KANSL1, KARS1, KDELR2, KDM1A, KHDRBS1, KIF11, KIF20A, KIF21A, KIF23, KIF27, KIF2A,
KIF2C, KIF4A, KIF5B, KIFBP, KIT, KLB, KLHL13, KLHL21, KLHL9, KMT2D, KNL1, KPNA1, KPNA2, KPNA3, KPNA4, KPNB1, KRT1, KRT10, KRT13, KRT14, KRT15, KRT16, KRT17, KRT18, KRT19,
KRT2, KRT4, KRT5, KRT6A, KRT6B, KRT7, KRT73, KRT77, KRT78, KRT8, KRT80, KRT9, KRTCAP2, KTI12, KTN1, LAGE3, LAMB2, LAMP1, LARP1, LARP4B, LARS1, LAS1L, LATS1, LATS2, LCN1,
LCN1P1, LDLRAP1, LENG9, LETM1, LGALS3BP, LIMA1, LIMK1, LIMK2, LIMS1, LMAN1, LMAN2, LMNA, LMO7, LNX1, LRIF1, LRPPRC, LRRC1, LRRC40, LRRC47, LRWD1, LSM14A, LUC7L2, LYN, LYPLAL1, LYZ,
LZTR1, M6PR, MACF1, MAD1L1, MAD2L1, MAGED1, MAGED2, MAGEE2, MAIP1, MAP1B, MAP2K1, MAP2K2, MAP2K3, MAP2K4, MAP2K7, MAP3K1, MAP3K11, MAP3K2, MAP3K3, MAP3K4, MAP4K2, MAP4K3, MAP4K5, MAP7, MAP7D3,
MAP9, MAPK1, MAPK14, MAPK15, MAPK3, MAPK6, MAPK8, MAPK9, MAPRE1, MAPRE2, MAPRE3, MARK1, MARK2, MARK3, MARK4, MARS1, MAT2A, MATR3, MAU2, MBD3, MCM4, MCMBP, MDN1, MED12, MED12L,
MED16, MED4, MELK, MERTK, MET, METTL13, MGME1, MICOS13, MIS12, MISP, MKI67, MLEC, MLF2, MLH1, MLKL, MLLT1, MLLT11, MMS19, MNAT1, MOB1A, MOGS, MORF4L1, MORF4L2, MPHOSPH10, MPP2,
MRE11, MRPS27, MRPS7, MSH2, MSH6, MST1R, MTA1, MTA2, MTA3, MTHFD2, MTMR1, MTOR, MTREX, MVP, MYBBP1A, MYH9, MYL12B, MYL6, MYLK, MYO15B, NACC1, NAGK, NAP1L1, NARF, NAT10,
NBN, NCAPD2, NCAPG, NCAPH, NCK2, NCOR1, NCOR2, NDC80, NDUFA13, NDUFA5, NDUFA8, NDUFAF3, NDUFAF4, NDUFS3, NDUFS7, NEDD8, NEK11, NEK9, NELFB, NELFCD, NELFE, NF1, NFIC, NFKB2, NIBAN2,
NINL, NIP7, NIPBL, NIPSNAP1, NLK, NOC2L, NOLC1, NOMO3, NONO, NOP2, NPM1, NQO2, NR2C2, NR2F2, NR2F6, NR3C1, NRF1, NRG1, NSF, NSL1, NSUN2, NSUN5, NTRK1, NUAK1, NUCLEOLIN,
NUDC, NUDCD3, NUDT21, NUF2, NUMA1, NUP107, NUP153, NUP155, NUP205, NUP37, NUP93, NUP98, NUSAP1, OLA1, ORC2, ORC3, OSBPL8, OSGEP, OXSR1, PABPC1, PABPC4, PABPN1, PAK1, PAK4, PARD3,
PARP1, PARP4, PARVA, PARVB, PAXIP1, PBRM1, PCBP1, PCBP2, PCF11, PCNA, PCNT, PCYOX1, PDCD2, PDCD6IP, PDE4A, PDHA1, PDHB, PDIA4, PDK3, PDLIM7, PDPK1, PDS5B, PEBP1, PELO, PELP1,
PFKM, PFKP, PGRMC1, PGRMC2, PHB1, PHB2, PHGDH, PHKB, PHKG2, PI4KA, PICALM, PIGK, PIK3C2A, PIK3R4, PIM1, PIP4K2C, PKM, PKMYT1, PKN1, PKN2, PKN3, PKP3, PLEC, PLEKHA5, PLK1,
PLK4, PLRG1, PMF1, PNKD, PNN, PNPLA2, POGZ, POLD1, POLDIP2, POLE, POLR1A, POLR1C, POLR2A, POLR2E, POLR2H, POLR3D, POLR3E, PPFIA1, PPHLN1, PPIA, PPID, PPL, PPM1B, PPM1D, PPP1CA,
PPP1R13L, PPP2CA, PPP2CB, PPP2R1A, PPP2R1B, PPP2R5A, PPP2R5C, PPP2R5E, PPP5C, PPP6C, PPP6R3, PRCC, PRDX1, PRKAA1, PRKAA2, PRKAB1, PRKAB2, PRKACA, PRKAG1, PRKAG2, PRKCA, PRKCB, PRKCD, PRKCG, PRKCQ,
PRKCSH, PRKD2, PRKDC, PRMT1, PRP4K, PRPF19, PRPF3, PRPF4, PRPF40A, PRPF6, PRPF8, PRR14, PRRC2C, PSMA2, PSMA3, PSMA4, PSMA6, PSMA7, PSMB1, PSMB4, PSMC1, PSMC2, PSMC3, PSMC4, PSMC5,
PSMC6, PSMD1, PSMD11, PSMD12, PSMD13, PSMD2, PSMD3, PSMD4, PSMD6, PSTPIP2, PTBP1, PTBP2, PTBP3, PTGES3, PTK2, PTK2B, PTK6, PTPA, PTPN18, PTRH2, PUF60, PUM1, PUM2, PURA, PWP1,
PYGL, QARS, RAB10, RAB11A, RAB14, RAB1B, RAB21, RAB5C, RAB6A, RAB7A, RACGAP1, RACK1, RAD18, RAD21, RAD23A, RAD50, RADX, RAE1, RAF1, RALY, RAN, RANBP1, RANBP2, RANBP9, RANGAP1,
RARS1, RASA1, RASSF1, RASSF2, RASSF4, RAVER1, RB1, RBBP4, RBBP5, RBBP7, RBM10, RBM14, RBM15, RBM17, RBM3, RBM39, RBM4, RBM45, RBM7, RBMX, RCC2, RCN1, RCN2, RCOR1, RFC2,
RFC3, RFC4, RFC5, RFT1, RFX1, RFX5, RHBDD2, RIF1, RING1, RIOK1, RIPK2, RLF, RNF130, RNF17, RNF2, RNF32-DT, ROCK2, RPAP3, RPL10, RPL10A, RPL11, RPL12, RPL13, RPL13A, RPL14,
RPL15, RPL17, RPL18, RPL18A, RPL19, RPL21, RPL22, RPL23, RPL23A, RPL24, RPL26, RPL26L1, RPL27, RPL27A, RPL29, RPL3, RPL30, RPL31, RPL35, RPL35A, RPL36, RPL37A, RPL4, RPL5, RPL6,
RPL7, RPL7A, RPL8, RPLP0, RPLP1, RPLP2, RPN1, RPN2, RPS10, RPS11, RPS12, RPS13, RPS14, RPS15A, RPS16, RPS18, RPS19, RPS2, RPS20, RPS21, RPS23, RPS24, RPS25, RPS26, RPS27,
RPS28, RPS29, RPS3, RPS3A, RPS4X, RPS5, RPS6, RPS6KA1, RPS6KA2, RPS6KA3, RPS6KA4, RPS6KA6, RPS6KB2, RPS7, RPS8, RPS9, RPSA, RRBP1, RSL1D1, RTCB, RUNDC3B, RUVBL1, RUVBL2, RXRB, S100A11,
S100A8, S100A9, SACK1A, SACK1H, SACM1L, SART1, SAV1, SCAF8, SCAI, SCAMP3, SCO2, SCRIB, SCYL2, SDF2L1, SDF4, SDHA, SEC16A, SEC22B, SEC23A, SEC23B, SEC24C, SEC31B, SEC61A1, SEC61B, SEH1L,
SENP3, SENP7, SEPTIN1, SEPTIN7, SEPTIN9, SERBP1, SERPINB12, SETX, SF3A1, SF3A2, SF3A3, SF3B1, SF3B2, SF3B3, SF3B4, SFI1, SFPQ, SFXN1, SGK1, SGO1, SGO2, SGPL1, SH2D4A, SHARPIN, SHC1,
SHOC2, SHROOM3, SIK2, SIK3, SIN3A, SIRT1, SKA1, SKA3, SKP1, SLC16A1, SLC1A5, SLC25A1, SLC25A10, SLC25A11, SLC25A12, SLC25A13, SLC25A18, SLC25A19, SLC25A21, SLC25A22, SLC25A3, SLC25A33, SLC25A4, SLC25A5, SLC25A6,
SLC2A1, SLC37A4, SLC39A7, SLC3A2, SLC7A5, SLK, SMARCA2, SMARCA4, SMARCA5, SMARCAD1, SMARCB1, SMARCC1, SMARCC2, SMARCD1, SMARCE1, SMC1A, SMC2, SMC3, SMC4, SMCHD1, SMN2, SMYD3, SNAPC4, SND1, SNRNP200,
SNRNP40, SNRNP70, SNRPA, SNRPA1, SNRPB2, SNRPD1, SNRPD2, SNRPD3, SNRPE, SNRPF, SNUPN, SNW1, SNX12, SNX2, SPAST, SPEG, SPEN, SPR, SPTAN1, SPTBN1, SPTLC1, SQSTM1, SRC, SREK1, SRP14,
SRP19, SRP54, SRP68, SRP72, SRP9, SRPK1, SRPRB, SRRM1, SRRM2, SRSF1, SRSF11, SRSF2, SRSF3, SRSF4, SRSF5, SRSF6, SRSF7, SSB, SSH3, SSR1, SSR3, SSR4, SSUH2, ST13, STAB1,
STAG1, STAG2, STAT1, STAT2, STAT3, STAU1, STIP1, STK10, STK16, STK24, STK3, STK33, STK4, STMN1, STOML2, STRAP, STT3A, STUB1, SUB1, SUGT1, SUMO1, SUMO2, SUMO3, SUPT16H, SUPV3L1,
SURF4, SUV39H1, SUV39H2, SUZ12, SV2A, SYK, SYMPK, SYNCRIP, SYNE2, SYNGR1, SYNJ2BP, TACC1, TAF1, TAF12, TAF15, TAF5L, TAF9, TAGLN2, TANC2, TANK, TAOK1, TAOK3, TARDBP, TARS2, TBC1D4,
TBK1, TBKBP1, TBL1XR1, TBL3, TCEAL4, TCP1, TEC, TECR, TEDC1, TESK2, TFG, TFRC, TGFBR1, TGM3, THAP1, THAP12, THOC1, THOC2, THRAP3, TIAL1, TIMM10, TIMM13, TIMM23, TIMM50, TIMMDC1,
TLN1, TLN2, TM9SF2, TMED10, TMED2, TMED9, TMEM109, TMEM205, TMEM33, TMEM94, TMOD3, TMPO, TMX1, TNFAIP2, TNFRSF14, TNIK, TNK1, TNK2, TNPO1, TNPO2, TNPO3, TNS2, TOMM22, TOMM34, TOMM70,
TOX4, TP53, TP53BP1, TPR, TPX2, TRAF2, TRAFD1, TRAP1, TRIM21, TRIM28, TRIP12, TRIP13, TRMT1L, TRRAP, TRUB1, TSG101, TSPYL1, TTC1, TTC4, TTC9C, TTK, TTN, TUBA1A, TUBA1B, TUBA1C,
TUBA3E, TUBA4A, TUBB, TUBB1, TUBB2A, TUBB2B, TUBB3, TUBB4A, TUBB4B, TUBB6, TUBG1, TUBGCP2, TUBGCP3, TUBGCP4, TUFM, TWF1, TXN, TYK2, U2AF1, U2AF2, U2SURP, UBA5, UBA52, UBB, UBC,
UBE2C, UBE2M, UBE2N, UBE2Q1, UBE2S, UBL4A, UBN1, UBR4, UBR5, UCHL5, UFL1, ULK3, UMPS, UNC45A, UPF1, UPF2, UQCRC1, UQCRC2, USO1, USP10, USP19, USP24, USP39, USP48, USP7,
UTP3, UTRN, VAMP3, VAPA, VASP, VAT1, VCP, VDAC1, VDAC2, VIM, VPS33A, VPS33B, VPS36, VPS51, VRK1, WAPL, WDR18, WDR33, WDR5, WDR6, WEE1, WIZ, WRNIP1, WWC1, XPO1,
XPO5, XPO6, XPOT, XRCC5, XRCC6, XRN2, YBEY, YBX1, YBX3, YEATS4, YES1, YLPM1, YTHDC2, YWHAB, YWHAE, YWHAG, YWHAQ, YWHAZ, YY1, ZBTB7C, ZC3HAV1, ZC3HC1, ZFP1, ZFP82, ZMPSTE24,
ZMYM3, ZNF195, ZNF227, ZNF264, ZNF274, ZNF280D, ZNF302, ZNF324, ZNF324B, ZNF326, ZNF45, ZNF460, ZNF462, ZNF483, ZNF518A, ZNF552, ZNF566, ZNF568, ZNF569, ZNF585A, ZNF585B, ZNF620, ZNF625, ZNF638, ZNF649,
ZNF688, ZNF689, ZNF724, ZNF747, ZNF764, ZNF773, ZNF8, ZNF829, ZNG1F
